# Paxip1

Organism: Mus musculus
Source: miEAA, miRTarBase mature

microRNAs (21):
mmu-miR-10a-5p, mmu-miR-10b-5p, mmu-miR-1195, mmu-miR-1199-5p, mmu-miR-122-5p, mmu-miR-298-5p, mmu-miR-3082-5p, mmu-miR-3089-5p, mmu-miR-339-5p, mmu-miR-3475-3p, mmu-miR-363-5p, mmu-miR-3961, mmu-miR-5114, mmu-miR-5133, mmu-miR-5135, mmu-miR-546, mmu-miR-665-3p, mmu-miR-706, mmu-miR-709, mmu-miR-804, mmu-miR-876-5p
